# histone H3K4 acetyltransferase activity

Organism: Homo sapiens
Source: Gene Ontology annotations
Aspect: molecular function
Evidence codes: IDA direct assay; IMP mutant phenotype

Catalysis of the reaction: acetyl-CoA + histone H3 L-lysine (position 4) = CoA + histone H3 N6-acetyl-L-lysine (position 4).

Genes annotated directly (1):
- KAT7 (lysine acetyltransferase 7): enables, IMP PMID:21856198

Complexes and other annotated entities (1):
- NSL histone acetyltransferase complex: enables, IDA PMID:20018852

Identifier: GO:0044016
Synonyms: histone acetylase activity (H3-K4 specific); histone acetyltransferase activity (H3-K4 specific); histone H3-K4 acetyltransferase activity; histone lysine N-acetyltransferase activity (H3-K4 specific)
Parent terms: is a histone H3 acetyltransferase activity
